Organism: Homo sapiens
Source: ChEA3 tissue library, lung
Content: genes co-expressed with the factor in samples of this tissue

Co-expressed genes (300):
SCAF1, AKT1S1, ZNF865, ZNF787, MRPL12, KLF16, MGAT4B, SOX12, SLC2A4RG, UBALD1, RAB35, KLC2, AP2A1, GJD3, FAM131C, ISOC2, DBNDD1, PPP1R14B, CLPTM1, CTDNEP1, SLC1A5, CCDC86, ZNF777, ZNF768, ZNF598,
KDELR1, U2AF2, HSF1, ZMYND19, AP1S1, NAT14, SLC33A2, PRMT1, GSK3A, DDX54, SLC25A22, TRMT61A, FBXL19, SIRT6, RPUSD1, FZD2, YKT6, CARM1, MLF2, EPOP, MRPS34, WIZ, LRRC59, MDH2, SLC27A4,
LASP1, TRAF7, SAE1, RCC1L, PTMS, SNRPA, SRM, BOP1, LONP1, MZT2B, CCDC106, GLI4, RABL6, PTDSS2, CDR2L, CENPB, GIPC1, MLST8, HSPBP1, ADISSP, FJX1, SLC4A2, ATAD3A, POLRMT, SLC52A2,
SPINDOC, PCGF2, POPDC3, TSSK5P, CIZ1, MEN1, FBL, EIF5A, SCRIB, CBX8, PCNX3, MAP3K10, ANKRD52, AP3D1, LRFN4, CPTP, SMYD5, EMD, NR2F6, PPP5C, CNOT3, NME2, VPS37D, PELP1, ECI1,
AHCY, COASY, PHF23, POC1A, BYSL, TBL3, RPS16, PRR22, TSPAN17, TARBP2, KHSRP, NPM3, KRT8P12, TRIM28, PVR, RBM42, MEGF8, TMEM250, PGP, C8orf82, SENP3, PIK3R2, SLC25A10, NABP2, ATIC,
IER5L, TSLIG3A, PYCR1, ENTR1, REXO4, MAP2K2, NT5DC2, ABTB2, TWNK, PRPF19, CDK5, PES1, RCCD1, VARS1, ZCCHC3, TSR3, GPS1, NELFB, PFKP, ZNF282, PXMP2, LDOC1, ENTREP3, TRAP1, STOML2,
DNAAF5, ERF, PPP6R1, PPM1G, STRAP, SIGMAR1, GTF2F1, ALYREF, ERCC2, PDF, NMT1, UBE2Z, TPD52L2, UBFD1, IRAK1, SLC35B2, TTYH3, PGLS, BAX, GPRIN1, ESRRA, CDT1, UCK2, AIFM2, SSRP1,
THAP10, RRS1, MRGBP, CLUH, URM1, QSOX2, SARS2, GRWD1, G6PD, TSEN34, ARHGDIA, BOD1, TFG, YDJC, NLE1, MEIS3, SDF4, MRM1, TNFRSF12A, TEDC2, NLGN2, NPAS1, USP5, LARP1, SCYL1,
GARS1, TKT, FSCN1, TOR4A, SGTA, NME4, NACC1, B4GALT7, REPIN1, TMEM132A, TK1, DHX34, BCAR1, CBARP, CANT1, ELK1, RANGAP1, GNB2, P4HB, PFN2, BCL9L, TMEM184B, SUPT5H, RAB34, PFDN6,
ZBTB12, PLCB3, ZNF205, ADRM1, ANTKMT, NSDHL, CDC34, GFER, AURKAIP1, YWHAG, ARPC1A, ZC3H18, ASPHD1, NOB1, ZNF48, PTBP1, SF3A2, SLC35F3, TLCD3A, MAFG, ZNF628, STRN4, CERS1, SAMD1, MARS1,
PAK4, RPS2, KLHL17, RECQL4, TYMS, TPBG, PTGES2, CTU2, PDAP1, ACTN4, GALNT2, PLK1, TMEM201, ZFPM1, DRAP1, SMARCB1, RFNG, LRRC20, IFRD2, SIX5, TCF3, AIFM1, CCT7, NPDC1, HNRNPAB,
TIGD5, THAP4, SLC25A3, RTL8A, RPS6KA4, DHCR7, CAPN15, TMEM185B, RAB5C, KCTD17, YTHDF1, SLC5A6, GPAA1, TBC1D10B, MRPL24, PSMD8, PRR12, TRNP1, GCN1, IRF2BP1, FASTK, POLD1, HOXB8, PSMD2, CHMP4B

Transcription factor: MYPOP (Myb related transcription factor, partner of profilin)
